# 11282888-Table2

Organism: Homo sapiens
Source: Harmonizome dataset GeneSigDB Published Gene Signatures
Set type: PubMedID
Association: gene-PubMedID associations by PubMedID of publication reporting gene signature
Measurement: association by data aggregation

Genes (17):
- APOE (apolipoprotein E)
- CAV1 (caveolin 1)
- DENND2B (DENN domain containing 2B)
- GAS6 (growth arrest specific 6)
- GDF10 (growth differentiation factor 10)
- GSTT1 (glutathione S-transferase theta 1)
- KLF4 (KLF transcription factor 4)
- METAP2 (methionyl aminopeptidase 2)
- NDN (necdin, MAGE family member)
- NREP (neuronal regeneration related protein)
- PPP3CB (protein phosphatase 3 catalytic subunit beta)
- RARS1 (arginyl-tRNA synthetase 1)
- RPA1 (replication protein A1)
- SERPINB1 (serpin family B member 1)
- THBD (thrombomodulin)
- TNFAIP2 (TNF alpha induced protein 2)
- TSPAN8 (tetraspanin 8)

Study: PMID:11282888
Link: http://genesigdb.org/genesigdb/signaturedetail.jsp?signatureId=11282888-Table2
